Organism: Mus musculus (genes given as human orthologs)
Source: Harmonizome dataset MPO Gene-Phenotype Associations
Set type: phenotype
Association: gene-phenotype associations from phenotyping studies of knockout mice
Measurement: association by various assays depending on phenotype

Genes (10):
ERBB3, NTRK2, BDNF, NTRK3, NRG1, NTF3, CHRD, NTF4, GFRA1, PHOX2A

Gene list: small petrosal ganglion
reduced size of the lower group of sensory neuron cell bodies associated with the glossopharyngeal nerve (Mammalian Phenotype Ontology, MP_0001085)
Link: http://www.informatics.jax.org/searches/Phat.cgi?id=MP:0001085
